Organism: Rattus norvegicus
Source: Reactome, Enrichment Map gene sets
Note: members projected from human orthologs

Genes (12):
LOC134478826, Chm, Casp2, Atm, Bnip3l, Tmem219, Igfbp3, Rabggtb, Pidd1, Cradd, Steap3, Rabggta

Pathway: TP53 Regulates Transcription of Cell Death Genes
Identifier: 10186643
